# ACETYLCHOLINE CHLORIDE

Organism: Homo sapiens
Source: DSigDB
Evidence: PubChem bioassay activity

Targets (14):
- TRHR (thyrotropin releasing hormone receptor)
- DRD1 (dopamine receptor D1)
- CHRM5 (cholinergic receptor muscarinic 5)
- MCOLN3 (mucolipin TRP cation channel 3)
- NPY2R (neuropeptide Y receptor Y2)
- NPY1R (neuropeptide Y receptor Y1)
- DRD2 (dopamine receptor D2)
- TNNI3 (troponin I3, cardiac type)
- TNNT2 (troponin T2, cardiac type)
- SLC5A7 (solute carrier family 5 member 7): IC50 0.566072 uM; IC50 6.26433 uM
- CHRM4 (cholinergic receptor muscarinic 4)
- MRGPRX1 (MAS related GPR family member X1)
- CHRM1 (cholinergic receptor muscarinic 1)
- TNNC1 (troponin C1, slow skeletal and cardiac type)
